Gene list: tropomyosin
Species: Homo sapiens
Database: Harmonizome dataset GeneRIF Biological Term Annotations
Set type: biological term
Association: gene-biological term associations from literature-supported statements describing functions of genes
Measurement: association by literature curation

Genes (18):
- PRDX2 (peroxiredoxin 2)
- PFN1 (profilin 1)
- TPM4 (tropomyosin 4)
- PIK3CG (phosphatidylinositol-4,5-bisphosphate 3-kinase catalytic subunit gamma)
- PRDX1 (peroxiredoxin 1)
- NTRK3 (neurotrophic receptor tyrosine kinase 3)
- TMOD3 (tropomodulin 3)
- HRG (histidine rich glycoprotein)
- ROCK1 (Rho associated coiled-coil containing protein kinase 1)
- TPM1 (tropomyosin 1)
- CFL1 (cofilin 1)
- TMOD1 (tropomodulin 1)
- CYLD (CYLD lysine 63 deubiquitinase)
- NTRK2 (neurotrophic receptor tyrosine kinase 2)
- TNNI3 (troponin I3, cardiac type)
- TPM3 (tropomyosin 3)
- STOML2 (stomatin like 2)
- TPM2 (tropomyosin 2)
